Organism: Sus scrofa
Source: Gene Ontology annotations
Aspect: biological process
Evidence codes: IEA electronic annotation

Genes annotated directly (3):
- HMGA2 (high mobility group AT-hook 2): involved in, IEA
- HSF1 (heat shock transcription factor 1): involved in, IEA
- MRE11 (MRE11 homolog, double strand break repair nuclease): involved in, IEA

GO term: negative regulation of double-strand break repair via nonhomologous end joining
Any process that stops, prevents or reduces the frequency, rate or extent of double-strand break repair via nonhomologous end joining.
Identifier: GO:2001033
Synonyms: negative regulation of NHEJ
Parent terms: is a negative regulation of double-strand break repair; is a regulation of double-strand break repair via nonhomologous end joining
Regulates: negatively regulates double-strand break repair via nonhomologous end joining
